# hsd3b2

Organism: Homo sapiens
Source: Harmonizome dataset GeneRIF Biological Term Annotations
Set type: biological term
Association: gene-biological term associations from literature-supported statements describing functions of genes
Measurement: association by literature curation

hydroxy-delta-5-steroid dehydrogenase, 3 beta- and steroid delta-isomerase 2. The protein encoded by this gene is a bifunctional enzyme that catalyzes the oxidative conversion of delta(5)-ene-3-beta-hydroxy steroid, and the oxidative conversion of ketosteroids. It plays a crucial role in the biosynthesis of all classes of hormonal steroids. This gene is predominantly expressed in the adrenals and the gonads. Mutations in this gene are associated with 3-beta-hydroxysteroid dehydrogenase, type II, deficiency. Alternatively spliced transcript variants have been found for this gene. [provided by RefSeq, Oct 2009] (NCBI Entrez Gene Database, 3284)

Genes (18):
CYB5A CYP11A1 CYP11B2 CYP17A1 CYP19A1 CYP21A2 FOS HSD17B6 HSD3B1 HSD3B2 JUN NR1H4 NR4A1 NR5A1 NR5A2 SRD5A2 STAR YY1
